# positive regulation of transporter activity

Organism: Homo sapiens
Source: Harmonizome dataset GO Biological Process Annotations 2025
Set type: biological process
Association: gene-biological process associations from curated gene annotations
Measurement: association by literature curation

Any process that activates or increases the activity of a transporter. (Gene Ontology, GO_0032411)

Genes (9):
TRPC6, RXRA, STK39, NR1H3, WNK3, SGK3, SGK1, PDZK1, SYNGR3

Link: http://amigo.geneontology.org/amigo/term/GO:0032411
